Organism: Pseudomonas aeruginosa PAO1
Source: Gene Ontology annotations
Aspect: molecular function
Evidence codes: IEA electronic annotation

Genes annotated directly (1):
- PA1491 (transporter): enables, IEA

GO term: ethanolamine transmembrane transporter activity
Enables the transfer of ethanolamine from one side of a membrane to the other. Ethanolamine (2-aminoethanol, monoethanolamine) is an amino alcohol that occurs widely in living organisms as a constituent of certain types of phospholipids, such as phosphatidylethanolamine.
Identifier: GO:0034228
Synonyms: 2-aminoethanol transmembrane transporter activity; ethanolamine permease activity; monoethanolamine transmembrane transporter activity
Parent terms: is a amine transmembrane transporter activity; is a alcohol transmembrane transporter activity
